# Cortical cataract

Organism: Homo sapiens
Source: Enrichr library DisGeNET
Set type: genes associated with a disease
Resource: https://www.disgenet.org

Genes (15):
- APP (amyloid beta precursor protein)
- BFSP1 (beaded filament structural protein 1)
- BFSP2 (beaded filament structural protein 2)
- BLM (BLM RecQ like helicase)
- CRYGS (crystallin gamma S)
- CTNND2 (catenin delta 2)
- EPHA2 (EPH receptor A2)
- GSTM1 (glutathione S-transferase mu 1)
- GSTM3 (glutathione S-transferase mu 3)
- GSTP1 (glutathione S-transferase pi 1)
- GSTT1 (glutathione S-transferase theta 1)
- MAF (MAF bZIP transcription factor)
- NFE2L2 (NFE2 like bZIP transcription factor 2)
- PITX3 (paired like homeodomain 3)
- WRN (WRN RecQ like helicase)
